Set: Primary motor area, Layer 6b
Species: Mus musculus (genes given as human orthologs)
Database: Harmonizome dataset Allen Brain Atlas Adult Mouse Brain Tissue Gene Expression Profiles
Set type: tissue
Association: gene-tissue associations by differential expression of gene across tissues
Measurement: gene expression by in situ hybridization

High expression (521):
CHIT1, MAGEB5, C6orf163, ALG6, RGS13, CDIPT, ATP6V1D, RABGAP1L, GGPS1, SPATA31F1, MYL4, KRT80, GBP3, RAP1GDS1, PIK3R2, MRPL38, AFP, MLF2, MYO3A, YBX2, DENND4B, SPG7, LPCAT4, PIP4K2C, NOPCHAP1,
SREBF2, CCNO, PFKP, FPR2, EPHB6, NUDT19, TFEC, MELK, CLK3, UBE2E2, TNPO2, SGTB, TFEB, CADM4, ADAM18, PNPLA5, SERINC2, TPGS2, EID2, NDUFC2, INTS7, CDK1, MTERF1, OR10J5, MOB3C,
TBC1D30, TEX47, PRADC1, PTPN20, DCLRE1C, HAGH, UQCC4, SLITRK1, PCNP, VTI1A, CHN1, ATF1, COLGALT2, SSBP3, PTPN11, SNAP25, MLYCD, SMAP1, USP13, TUT4, CCK, MADD, SRPX, COMMD2, RAP1GAP2,
IP6K3, SMYD5, SELE, CENPO, SYT8, ATP2A2, MLLT3, CYP27B1, RAB39B, KBTBD2, DYRK2, GALNT14, ZNF668, DKK3, MPHOSPH9, TRIM50, SLC36A1, ZPBP, TMEM74, TREML2, IL17RA, PLCL2, ZNF260, LACTB2, SLC16A7,
HS3ST2, ALDOA, GINS1, DNAJC5B, INPPL1, TTC9B, RXFP2, VIPR1, ZSCAN5B, VPS13A, AFG1L, ASAP2, MMP17, SLC25A43, PRKAR1B, ZBTB6, TBR1, MMP1, FAM131B, ATP6V0D1, RAI1, C1orf56, PSME4, DUSP7, CD207,
PCNX2, GK5, ABCB6, CADM2, AMDHD1, PRICKLE1, IER5, MTERF2, FANCD2, TMEM151A, HIVEP1, ELP5, C17orf67, TBC1D24, CDKL3, GFRA2, GIPC1, TMPRSS7, DDX41, DIRAS2, SDK2, ADGRL1, PDPK1, RNF24, CEND1,
TTC7A, LIPN, ST6GAL2, ERCC1, GZF1, DMGDH, ATP6V0C, SLC35F4, PAK5, ROCK2, GBP5, GLB1L2, ABCD2, YEATS4, C1R, SAP30BP, GRK1, C1orf50, IGFBP4, PRSS35, GCDH, TBP, KCND1, PTP4A1, UNC5A,
API5, COL12A1, ACTBL2, CACNB4, ZNF287, ZBTB39, NARF, ARHGAP25, C1orf210, SLC24A2, PRDM15, USH2A, LRFN2, ARPP19, TBC1D25, VPS4B, CA13, LDHC, MYO5A, PPP1R3A, VPS35, SV2B, CORO1B, ZKSCAN3, PPP3CB,
OPLAH, BABAM2, TMEM200A, SPRED2, FAM117B, SLC39A2, CGAS, ALX4, BPIFA3, BCL2L14, SKIC2, BZW1, TIMMDC1, TP63, SCAI, TP53INP2, NLRP3, SMIM7, SASH3, RTN3, CAMK1G, METTL9, JADE2, NUDT3, SPAM1,
MAP1LC3A, TRIM23, NPTX1, CREBBP, EMSY, RTN4RL2, CSTA, TMEM14A, ANTXRL, MTDH, ATF6, PPP3R1, ZDHHC24, SHROOM2, CAMKK2, RNF126, KCNIP3, HK1, NCKAP1, ADRA1A, BMP3, OPA3, ZNF365, DUSP14, CWH43,
WDR5, CHSY3, TMEFF1, OR7A17, ASAP1, ATP2B2, TMEM63C, PPME1, KLF10, DLST, TANGO2, ZNF143, DLGAP1, SLC17A5, CHGB, CRYL1, GORAB, FHIP2B, DUSP3, RAB6B, GINS3, PRKCB, ALAS2, LRP1, VWDE,
FAM20A, PGAP1, WNT10A, POLL, STX2, TCP1, KCNH7, TOGARAM1, KLF9, C2orf80, APBA2, NAPSA, CYB5A, IRF2, SYT12, AOPEP, SWSAP1, ERBIN, DAZ2, ARHGAP15, BRK1, RFT1, SLC50A1, ABCD1, PIP4K2A,
PTGS1, TNFSF18, ZSWIM4, NXNL2, ARL5C, CLCN3, FLJ22184, CYFIP2, RPGR, DNASE1L2, FAM76A, TMEM178A, CENPB, ELL2, OMD, ZNF335, BBS5, ZNF367, OR8H1, PCDHGB7, STRN4, PLXNA2, ZNF146, CSRP3, ELP6,
SPOCK1, RPAP3, CAVIN3, CHAF1B, KIAA0319, MRPL48, TMED9, AFAP1L1, PGAM5, STIM2, TEX56P, ANGEL1, FLRT1, DNM1, NDFIP2, LARGE1, ASPSCR1, LIMCH1, TTLL11, PPID, SPINK1, CYP17A1, PDXP, SLC12A6, LCN8,
IGSF21, CREG2, HERC4, YIPF1, GPR176, OR5AR1, NLGN1, SHLD2, BCOR, NANOS1, DDHD2, R3HCC1L, OR1S1, NAALADL1, SLFN12L, ATG16L1, OSTN, EID1, HECW2, PPP2R2C, LOC100505767, HGF, NCALD, ARNT2, FYRD1,
KIAA1217, PTK2, NAPG, TPD52, CCDC12, PHF21A, NCBP2, MPEG1, AP1S1, RNF8, VWC2L, HERPUD2, MANEA, TENT4B, SLC2A6, TLL1, TMBIM4, PDE1A, MED14, DIP2B, ST6GALNAC6, LYSMD3, TSPAN5, ADRB1, ITPA,
TLE4, JCAD, TOX, GET3, TIMM23, MAPK8IP1, SMTNL1, NLN, GPD1, NDST1, MAEL, PYROXD2, MBIP, CNTLN, CAP2, DPP9, GNL1, ZFTA, ADAMTS8, EPS15, MAPK11, CDC42SE1, BRSK2, UBQLN4, ARHGEF9,
TM4SF5, KCTD13, NCF1, TEX28, DKKL1, GRM3, ALG14, RBM41, DPM1, IGSF9B, SSTR4, CHRM3, TELO2, TSGA13, H1-3, ADRA2C, DIO1, P3H2, FXYD7, RAD23B, PHETA2, HNMT, HS2ST1, TYROBP, MSH5,
PSMB10, LCLAT1, IGHMBP2, RAD52, COQ9, PIAS2, KLHL32, PHF24, SPRED3, ETV5, ZFAT, SORT1, B3GALT2, UMPS, TEX10, PER3, TMEM196, CRYBB3, CAND1, TRIT1, SLC66A1, SCN1B, UGT1A4, NOC4L, DDX20,
TNNC1, NCF4, CFAP90, KALRN, BBLN, CARNMT1, NPTX2, FAM163B, THNSL2, NECAB3, TUBGCP6, CSNK1A1, PTPRS, SIM1, NPNT, PCDHA13, RUNX2, TSSK1B, SFT2D1, RAB11FIP4, UBN1, CD2AP, BAP1, BTBD10, IQGAP2,
NETO1, C3orf18, MAP3K5, ATP6V0E2, GRIK3, ATG4C, RNF114, MRO, OXSM, C15orf40, MICU1, RGS11, SERTAD1, STK32C, TPPP2, PCDHGB3, STAM, LARGE2, TINF2, C6orf120, NGRN

Low expression (491):
LTBP1, OR4M1, UNC13D, GPC6, GPR141, EBF3, LCTL, CAV1, GBP6, CDH17, RRAD, TSTD1, PDE6B, STK3, TTLL3, IL7R, ZNF598, PDPN, HSD17B2, TICAM1, ING5, CXCL10, OTOP3, CDHR1, GJA1,
TAAR5, LIMS1, FAM217A, EPAS1, ZFHX3, SLAMF9, CUL7, COL1A2, LGALS9B, GBP2, RNF222, ART4, KCNE4, KICS2, STOM, CNDP1, CRYBG3, SSPOP, FN1, MMP9, CALB2, PRLHR, VPREB3, GK, ANKUB1,
IPO13, CST3, CFAP206, BAIAP2L1, NLRP5, QPRT, C12orf71, DTNA, MNMIP1, TLR7, IFI35, IL13RA1, ANKRD65, SPO11, UBE2C, FSCN3, ERAP1, ISLR, NRROS, SH2D1B, MAP2K2, HOXD8, PELI2, APOE, UBE2F,
GAL, EFCAB11, NMUR2, RBIS, PLCB3, ITIH5, RASSF7, PRELP, TFCP2, AXDND1, TMCO4, HMGCS2, PEG10, TMEM181, MTBP, CNTFR, IKZF1, UCP2, SPARC, CHPT1, MATN3, FBRS, MPZL2, CAMK2D, P2RY13,
ZNHIT6, TNS2, NDP, LOC100507656, PCGF1, DIPK1C, WDR38, BICC1, MCEMP1, SLC45A2, SLC39A12, SLC41A3, CHAD, DHX34, SEC31B, CYP39A1, ADAM28, ZNF496, FGD5, PSTPIP1, CD177, CRADD, TREML1, SOX13, ALDH9A1,
TSR3, VWA1, MPP4, DSP, SLC16A4, FBXO10, SLC35D4, NGB, SHH, DNAH7, BTNL2, CCL24, CHST6, RABEP2, BTG1, STAT3, RBBP8, ANXA2, LAMB2, REG1A, OR52J3, OLFML1, ACADSB, OSM, LAMA1,
AQP4, APPL2, EEF1D, ABHD5, SLC2A4, ATP1B2, DPY19L4, AGFG2, OR51I2, PLCB2, TXNRD2, C10orf62, ADGRG4, GLRA3, APOOL, CLK2, PIGV, RAB19, PARD3, COL9A3, KCNK13, COL9A1, AP3B1, TIMP3, LCN10,
FGFR3, GFI1B, POLK, FSHB, PRSS37, BCDIN3D, SYTL3, TBC1D4, ACSM2A, SNX27, PRDX6, PLTP, POU4F3, IVD, IZUMO3, GPR108, SLC22A12, SLC25A41, MBOAT1, GSTM4, ARL11, ECEL1, CCDC83, SMCO2, RFX3,
MEX3A, MLC1, EPB41L4A, PBX1, SMOC1, TBX10, PAG1, DRC10, LGR4, GPR37L1, CDH22, N4BP2, MCOLN3, TMEM234, RCL1, BGN, KIF23, ACKR5, FGD2, JAM2, PNMA3, MMP28, ZNF750, LHX9, SLC35D2,
SNRPD2, REX1BD, CLVS2, CIDEB, OGFOD3, EPB41L5, SYNE1, MYLK, CFAP141, PLEKHF2, RGS1, TMEM267, ZHX2, PLA2G7, OAZ2, CSDC2, ARHGAP17, SDC4, SLC22A6, TMPRSS12, RANBP10, LHX5, TIMP2, RC3H1, PRDM5,
KARS1, PRSS42P, MS4A3, PATZ1, TEX12, CDH5, GRIN2D, SLC9B2, ITGB5, EMC9, TIMM22, GATA4, VAT1L, PRUNE2, HUS1, METTL18, IL17B, TEK, KLHDC8A, NR4A2, ZFP69, KL, WEE2, SEC16A, EDEM1,
PRR5, SETDB2, MCM2, IFT46, RHOH, ALX1, SLC5A11, ATRAID, EPHA6, TSPAN8, CHLSN, ATP2C2, CLCC1, WFIKKN1, AMER3, P2RY6, SMARCA2, REC8, VIT, COL5A2, DNM2, ASTL, ELK3, CHIA, KCNG2,
SLC22A8, PRKCSH, APOBEC3B, ANKEF1, MMRN1, LRIT1, APP, PPP1R13B, HSPA14, AGPAT2, SNRNP27, GAS1, BIN1, COL11A1, GJD3, PTRHD1, GALNT1, MPPED2, BMP6, BARHL2, SLC12A7, STPG4, NFATC4, MRPS28, SCARB1,
TNFRSF13C, ATP6V0A4, CCDC177, SCGB3A1, ERMAP, SHCBP1L, CLCA1, SCUBE3, IFNGR1, TAGLN2, IRAK1, FGF21, SLAMF6, SLBP, NFE2L2, CUX2, CMTM3, PLET1, CBLN4, SLC6A11, MMEL1, MAP4K1, TRPM3, CCRL2, TLR1,
LEO1, SSH1, LILRB3, AGMAT, ARMH4, ISL1, SKAP1, TACR3, ZNF362, ADHFE1, DUSP13B, DNER, ROBO4, ARHGEF16, SON, COMMD8, AMDHD2, AK8, TMED4, BBC3, MORC4, MAPK3, ADAMTS6, PRPF38B, NUP43,
SUPT6H, OSGIN1, HAP1, DNAH11, PLLP, SNX5, CCL22, MARCHF8, TM4SF4, SLC67A1, SPRY1, HBEGF, ALDH1L2, ARL14, PHOX2A, HSPE1, ARMH1, FREM2, FRMD4A, EIF2AK4, CDC7, GJA8, ARL4C, EHD4, ENDOG,
PAM16, ABCG8, CYTH2, ZCCHC8, MAP3K1, CLEC12A, YARS1, OCLN, CPSF3, ELOC, GLB1L3, CIMAP1A, PGCKA1, DBNL, ECI1, PLXNC1, SRSF2, LMX1B, MAGEB1, TM2D3, GRIN3B, NTS, MUSTN1, ETS1, BTBD16,
GABRG1, URB2, ALDH1A1, BTLA, WDR6, ATP1A4, AGA, CDHR2, FILIP1L, CCDC137, HIGD1A, HSF2, DBP, ADCY4, TIMM50, TMX1, CCL11, SPINT2, PCSK6, A2M, C22orf23, HMCES, SPAG1, SLC31A1, RXRB,
ELMO3, SLC4A4, ACSL3, TMEM117, OR8I2, VPS50, RAP2C, VIL1, CD19, TMEM218, ADH1C, PKP3, NFIL3, RHBDF1, RPS28, CLDN5, TSHB, TMLHE, PNISR, HIGD1B, HLA-DQA1, YWHAZ, TUBGCP3, BPIFB2, MGP,
C1QB, CYP2E1, LIN9, CGRRF1, ENOX2, MRPL27, NECAB2, DBT, MCRIP2, ISOC1, RBM47, ZNF474, TCF7L2, NID1, ANKFN1, C1QTNF3
